Organism: Homo sapiens
Source: Harmonizome dataset HumanCyc Pathways
Set type: pathway
Association: protein-pathway associations from curated pathways
Measurement: association by literature curation

Genes (21):
ADSL ADSS1 ADSS2 AK1 AK2 AK3 AK5 AK7 AK8 ATP5F1A ATP5F1B ATP5F1C ATP5F1D ATP5F1E ATP5ME ATP5MF ATP5MG ATP5MGL ATP5PB ATP5PD DMAC2L

Set: adenosine ribonucleotides de novo biosynthesis
Link: http://humancyc.org/HUMAN/NEW-IMAGE?type=PATHWAY&object=PWY-7219
